Transcription factor: MSC (musculin)
Species: Homo sapiens
Database: ChEA3 tissue library, innate immunity
Content: genes co-expressed with the factor in samples of this tissue

Co-expressed genes (300):
SLC2A6, MSANTD3, SPHK1, NFKB2, ADORA2A, TNIP1, NINJ1, TNIP2, METTL1, BCL3, ANKLE2, HS3ST3B1, CEBPB, DTX2, YRDC, SBNO2, WTAP, ICAM1, MICALL1, SRC, RELA, RELB, SLC41A2, EIF1B, TICAM1,
AMPD3, PLAUR, GRAMD1A, TRIP10, TLNRD1, EHD1, PIM3, CANT1, PDSS1, DRAM1, IL4R, ZBTB17, CHMP4B, PPP3CC, NFKBIE, FAM186B, TJP2, TP53INP2, WI2-1896O14.1, LACTB, C8orf76, SOD2, ZNF513, CCL4, FLVCR2,
MOB3C, NCS1, VAV1, TNFAIP8, RP11-626A5.2, SMOX, EPOP, AIFM2, SMIM3, NECTIN2, SQOR, PTPN1, OGFR, SGPP2, AC010980.2, ARL8B, RP11-465B22.3, MMP19, FPGS, SMS, LAMB3, MAD2L1BP, NFKBIB, ELOVL7, LRP12,
TTC4, TNFAIP2, GGN, ARID5A, RP1-228P16.1, PTGIR, CHST7, LITAF, DNAJB6, C2orf76, GPR132, ZNF598, STAT4, SLCO4A1, KCNN4, GPAT4, SMG9, IRAK2, ARL8A, ELL2, PDE4DIP, TMEM185B, ZC3H12A, PITPNB, MAMLD1,
ARFGAP3, TNIP3, IL15RA, SCARF1, KANK1, RBM17, PSTPIP2, C1orf122, SLC43A3, HLX, CCL3, PNRC1, TMEM217, TRAF1, TMEM63B, SCN1B, HMGN2P46, ADPRS, RILPL2, TRAF3IP2, TPRA1, CD44, EEF1AKMT3, STX5, ARHGEF10L,
UBE2Z, STK17A, SLC25A28, KRT8P31, G0S2, CDC42EP2, MARCHF9, C1orf21, GATA5, GCKR, SMAD7, KEAP1, KMO, ADA, PFKFB3, ZNRF2, ZNF784, USP12, PSMA6, PTCHD3P1, DYRK3, IL10, REM1, PANX1, RNF19B,
ABI1, RABGEF1, EMD, ST3GAL4, IER3, GBP2, NIPAL4, MOB2, CASP4, KLF9, PIM1, TMEM115, RAB35, PARP12, SPSB1, PVR, IL1B, CD40, TSFM, MANBAL, GSDME, COXFA4L3, IL1RN, MAFK, IL15,
PML, RAP2C, B4GALT5, METRNL, BANP, FSD1L, MMP24OS, BTG3, RP11-234B24.6, ACOX3, INSIG1, CDYL2, CD274, STAT5A, PRPF3, RILP, SHFL, UPP1, R3HDM4, MAP2K3, RDH14, ATF5, UBE2E1, DNAJB5, TSPAN33,
TNFRSF1B, CCDC71L, GPR137B, IKBKG, TOM1, ZGPAT, CHST2, ABCC1, ELL, GPATCH3, SPINDOC, YBX3, CLCF1, EMP3, ZFYVE28, UXS1, CDK9, S100A3, GMEB2, LILRB4, NAPA, SLCO3A1, C11orf96, EIF1, SOCS1,
ACSL1, PRXL2C, GPR68, CCR5, PBX4, LSS, ERFE, PHLDB1, BMP1, MED15, COQ10B, PRR5, MB21D2, PLK3, PSEN1, SAV1, FKRP, GRINA, RHBDF2, THAP3, PHF11, GLA, IL7, TNFSF9, UBE2J2,
TRADD, BCL2A1, NANS, CEP170B, ADRM1, HGS, A4GALT, CREB3, SSTR2, ITPKC, BATF, PDGFB, AP5Z1, SERPINB8, HPS6, MGAT2, PLGRKT, IL27, MTF1, UBE2D1, PRKCH, RP1-47A17.1, MED10, PLEKHO1, STK26,
DNAAF1, MICALL2, ABTB2, LMF2, IFNAR2, AAR2, ZBTB42, STRIP2, RHEB, DNAJC25-GNG10, SOCS3, FTH1, SETP9, LILRB2, FBXL12, PDRG1, CCDC9, SLC52A2, CYP7B1, TNFRSF4, UBE2S, SLC11A2, KAT5, SLC39A13, B4GALT1
